Disease: cheilitis
Species: Xenopus laevis
Database: Alliance of Genome Resources disease annotations
Description: A lip disease characterized by the inflammation of the lips; which may include the perioral skin, the vermilion border and the labial mucosa.
Identifier: DOID:1762
Synonyms: cheilitides
Parent terms: is a lip disease
Child terms with annotated genes: PLACK syndrome (2); Melkersson-Rosenthal syndrome (1)
Evidence codes: IEA electronic annotation

Associated genes (2):
- il10.L (interleukin 10 L homeolog): marker via orthology, IEA based on IL10 (Hsa)
- il10.S (interleukin 10 S homeolog): marker via orthology, IEA based on IL10 (Hsa)

Further genes annotated to more specific terms (3):
- cast.L (calpastatin L homeolog)
- cast.S (calpastatin S homeolog)
- mhc1-uaa.L (major histocompatibility complex, class I, UA alpha chain L homeolog)
